frontometaphyseal dysplasia 2
Rattus norvegicus, Alliance of Genome Resources disease annotations

A frontometaphyseal dysplasia characterized by generalized skeletal dysplasia, deafness, urogenital defects and an increased tendency to form keloid scars that has material basis in heterozygous mutation in MAP3K7 on chromosome 6q15.

Identifier: DOID:0111787
Synonyms: FMD2
Parent terms: is a autosomal dominant disease; is a frontometaphyseal dysplasia
Evidence codes: IEA electronic annotation

Associated genes (1):
- Map3k7 (mitogen activated protein kinase kinase kinase 7): implicated via orthology, IEA based on MAP3K7 (Hsa)
